Organism: Bos taurus
Source: Gene Ontology annotations
Aspect: biological process
Evidence codes: IBA biological aspect of ancestor; IEA electronic annotation; ISS sequence or structural similarity

Genes annotated directly (4):
- CTTNBP2 (cortactin binding protein 2): involved in, IBA
- GPR158 (G protein-coupled receptor 158): involved in, ISS
- NEDD4 (NEDD4 E3 ubiquitin protein ligase): involved in, IBA
- SPARC (secreted protein acidic and cysteine rich): involved in, IBA

Genes annotated directly: involved in, IEA (9):
- TUBA1A (tubulin, alpha 1a)
- TUBB (tubulin beta class I)
- WNT5A (Wnt family member 5A)
- APOE (apolipoprotein E)
- KLK8 (kallikrein related peptidase 8)
- DAG1 (dystroglycan 1)
- CNTNAP4 (contactin associated protein family member 4)
- PTPRO (protein tyrosine phosphatase receptor type O)
- IGSF9 (immunoglobulin superfamily member 9)

Further genes annotated to more specific terms (138):
- CDK5R1 (cyclin dependent kinase 5 regulatory subunit 1)
- SRGAP2 (SLIT-ROBO Rho GTPase activating protein 2)
- SETD5 (SET domain containing 5)
- CDC20 (cell division cycle 20)
- EFNA5 (ephrin A5)
- SRGAP3 (SLIT-ROBO Rho GTPase activating protein 3)
- PLPPR4 (phospholipid phosphatase related 4)
- SRPX2 (sushi repeat containing protein X-linked 2)
- ZDHHC17 (zinc finger DHHC-type palmitoyltransferase 17)
- LRRK2 (leucine rich repeat kinase 2)
- KCNK13 (potassium two pore domain channel subfamily K member 13)
- ANAPC2 (anaphase promoting complex subunit 2)
- NECTIN3 (nectin cell adhesion molecule 3)
- SLITRK1 (SLIT and NTRK like family member 1)
- GPC4 (glypican 4)
- DOCK10 (dedicator of cytokinesis 10)
- DHX36 (DEAH-box helicase 36)
- MARK1 (microtubule affinity regulating kinase 1)
- RHOA (ras homolog family member A)
- ABHD17B (abhydrolase domain containing 17B, depalmitoylase)
- CRTAC1 (cartilage acidic protein 1)
- CAMK2B (calcium/calmodulin dependent protein kinase II beta)
- CARMIL3 (capping protein regulator and myosin 1 linker 3)
- EPHB1 (EPH receptor B1)
- LOC112445824 (SLIT and NTRK-like protein 4)
- IL1RAP (interleukin 1 receptor accessory protein)
- CDK5 (cyclin dependent kinase 5)
- LRP4 (LDL receptor related protein 4)
- NEUROD2 (neuronal differentiation 2)
- RAC1 (Rac family small GTPase 1)
- ABHD17A (abhydrolase domain containing 17A, depalmitoylase)
- MDGA1 (MAM domain containing glycosylphosphatidylinositol anchor 1)
- HOMER1 (homer scaffold protein 1)
- ASIC2 (acid sensing ion channel subunit 2)
- SLITRK4 (SLIT and NTRK like family member 4)
- CLSTN3 (calsyntenin 3)
- HTR4 (5-hydroxytryptamine receptor 4)
- PTPN13 (protein tyrosine phosphatase non-receptor type 13)
- AKT1 (AKT serine/threonine kinase 1)
- IGLON5 (IgLON family member 5)
- SARM1 (sterile alpha and TIR motif containing 1)
- ARHGEF15 (Rho guanine nucleotide exchange factor 15)
- VSTM5 (V-set and transmembrane domain containing 5)
- PDXP (pyridoxal phosphatase)
- EGLN1 (egl-9 family hypoxia inducible factor 1)
- SNCA (synuclein alpha)
- YWHAZ (tyrosine 3-monooxygenase/tryptophan 5-monooxygenase activation protein zeta)
- RELN (reelin)
- CAPRIN2 (caprin family member 2)
- DACT1 (dishevelled binding antagonist of beta catenin 1)
- KIF5B (kinesin family member 5B)
- SEMA7A (semaphorin 7A)
- NEFL (neurofilament light chain)
- NTN1 (netrin 1)
- SYNDIG1
- PAFAH1B1 (platelet activating factor acetylhydrolase 1b regulatory subunit 1)
- FGF22 (fibroblast growth factor 22)
- MAP1B (microtubule associated protein 1B)
- NAE1 (NEDD8 activating enzyme E1 subunit 1)
- NGEF (neuronal guanine nucleotide exchange factor)
- AGO2 (argonaute RISC catalytic component 2)
- SDC2 (syndecan 2)
- PPP1R9B (protein phosphatase 1 regulatory subunit 9B)
- EFNA1 (ephrin A1)
- VPS35 (VPS35 retromer complex component)
- PRICKLE1 (prickle planar cell polarity protein 1)
- SEMA4D (semaphorin 4D)
- CCDC141 (coiled-coil domain containing 141)
- UBE3B (ubiquitin protein ligase E3B)
- OPCML (opioid binding protein/cell adhesion molecule like)
- S1PR2 (sphingosine-1-phosphate receptor 2)
- GNA13 (G protein subunit alpha 13)
- CAMK1 (calcium/calmodulin dependent protein kinase I)
- CAPRIN1 (cell cycle associated protein 1)
- FGF7 (fibroblast growth factor 7)
- CRMP1 (collapsin response mediator protein 1)
- PTK2B (protein tyrosine kinase 2 beta)
- LIN7C (lin-7 homolog C, crumbs cell polarity complex component)
- SLITRK5 (SLIT and NTRK like family member 5)
- PLXNC1 (plexin C1)
- EPHB2 (EPH receptor B2)
- NTNG2 (netrin G2)
- GRID2 (glutamate ionotropic receptor delta type subunit 2)
- DCX (doublecortin)
- DAB2IP (DAB2 interacting protein)
- NRN1 (neuritin 1)
- LRFN5 (leucine rich repeat and fibronectin type III domain containing 5)
- SLITRK3 (SLIT and NTRK like family member 3)
- CNTNAP1 (contactin associated protein 1)
- SLITRK2 (SLIT and NTRK like family member 2)
- C1QL2 (complement C1q like 2)
- NTM (neurotrimin)
- SIPA1L1 (signal induced proliferation associated 1 like 1)
- ROCK1 (Rho associated coiled-coil containing protein kinase 1)
- DVL1 (dishevelled segment polarity protein 1)
- ABHD17C (abhydrolase domain containing 17C, depalmitoylase)
- CBLN1 (cerebellin 1 precursor)
- PRMT8 (protein arginine methyltransferase 8)
- CACNA2D3 (calcium voltage-gated channel auxiliary subunit alpha2delta 3)
- LIN7A (lin-7 homolog A, crumbs cell polarity complex component)
- CYFIP1 (cytoplasmic FMR1 interacting protein 1)
- RAP2A (RAP2A, member of RAS oncogene family)
- ADGRB3 (adhesion G protein-coupled receptor B3)
- SRGAP1 (SLIT-ROBO Rho GTPase activating protein 1)
- ARHGAP44 (Rho GTPase activating protein 44)
- RHOB (ras homolog family member B)
- VANGL2 (VANGL planar cell polarity protein 2)
- PTPRS (protein tyrosine phosphatase receptor type S)
- NEGR1 (neuronal growth regulator 1)
- EPHA7 (EPH receptor A7)
- PDZD11 (PDZ domain containing 11)
- DLGAP4 (DLG associated protein 4)
- CUX2 (cut like homeobox 2)
- CASKIN1 (CASK interacting protein 1)
- DLG5 (discs large MAGUK scaffold protein 5)
- SRCIN1 (SRC kinase signaling inhibitor 1)
- SEMA4A (semaphorin 4A)
- GHRL (ghrelin and obestatin prepropeptide)
- OGT (O-linked N-acetylglucosamine (GlcNAc) transferase)
- EPHA4 (EPH receptor A4)
- CYFIP2 (cytoplasmic FMR1 interacting protein 2)
- FYN (FYN proto-oncogene, Src family tyrosine kinase)
- LRFN2 (leucine rich repeat and fibronectin type III domain containing 2)
- IL1RAPL2 (interleukin 1 receptor accessory protein like 2)
- SLITRK6 (SLIT and NTRK like family member 6)
- ICAM5 (intercellular adhesion molecule 5)
- LHFPL4 (LHFPL tetraspan subfamily member 4)
- CLN3 (CLN3 lysosomal/endosomal transmembrane protein, battenin)
- LIN7B (lin-7 homolog B, crumbs cell polarity complex component)
- RTN4 (reticulon 4)
- NRP2 (neuropilin 2)
- LRRC4B (leucine rich repeat containing 4B)
- CRIPT (CXXC repeat containing interactor of PDZ3 domain)
- LRRTM3 (leucine rich repeat transmembrane neuronal 3)
- ABL1 (ABL proto-oncogene 1, non-receptor tyrosine kinase)
- LRFN4 (leucine rich repeat and fibronectin type III domain containing 4)
- ADAM10 (ADAM metallopeptidase domain 10)
- EIF4G1 (eukaryotic translation initiation factor 4 gamma 1)

GO term: regulation of synapse organization
Any process that modulates the physical form of a synapse, the junction between a neuron and a target (neuron, muscle, or secretory cell).
Identifier: GO:0050807
Synonyms: regulation of synapse organisation; regulation of synapse structure
Parent terms: is a regulation of cellular component organization; part of regulation of synapse structure or activity
Regulates: regulates synapse organization
Child terms with annotated genes: regulation of synapse structural plasticity (1); regulation of synapse assembly (78); regulation of synapse maturation (19); regulation of presynapse organization (16); regulation of postsynapse organization (60); regulation of synaptic membrane adhesion (1); regulation of presynaptic membrane organization (1); regulation of neuromuscular junction development (4); regulation of modification of synaptic structure (11); regulation of synapse pruning (6); negative regulation of synapse organization (7)
